Phenotype: Cortical irregularity
Species: Homo sapiens
Database: Human Phenotype Ontology gene annotations
Description: An abnormal irregularity of cortical bone.
Identifier: HP:0005731
Parent terms: is a Abnormal cortical bone morphology

Genes with this phenotype in their diseases (2):
- COL1A1 (collagen type I alpha 1 chain): Caffey disease (ORPHA:1310, very frequent); Caffey disease (OMIM:114000)
- SH3PXD2B (SH3 and PX domains 2B): Frank-Ter Haar syndrome (OMIM:249420)
